GO term: ATP-dependent DNA damage sensor activity
Species: Dictyostelium discoideum
Database: Gene Ontology annotations
Description: A molecule that recognises toxic DNA structures, and initiates a signaling response, driven by ATP hydrolysis.
Identifier: GO:0140664
Synonyms: ATP-dependent DNA damage sensing activity
Parent terms: is a ATP-dependent activity, acting on DNA; is a DNA damage sensor activity
Aspect: molecular function
Evidence codes: IBA biological aspect of ancestor; IEA electronic annotation

Genes annotated directly: contributes to, IBA | enables, IEA (4):
- msh2 (DNA mismatch repair protein)
- msh3 (DNA mismatch repair protein)
- msh4 (DNA mismatch repair protein)
- msh6 (DNA mismatch repair protein)

Genes annotated directly: enables, IEA (12):
DDB_G0273139, DDB_G0273611, DDB_G0274901, DDB_G0284507, DDB_G0285287, mlh1, mlh3, msh1, msh5, pms1, recA, xrcc3
